superficial stratum of r9BI
Mus musculus (genes given as human orthologs), Harmonizome dataset Allen Brain Atlas Adult Mouse Brain Tissue Gene Expression Profiles

Set type: tissue
Association: gene-tissue associations by differential expression of gene across tissues
Measurement: gene expression by in situ hybridization

High expression (1644):
ELMOD3, RTKN2, PRPH2, LRRC10, MCM3, SHISAL2B, GPSM3, CENPK, DERL3, ELF4, TRAK1, ZNF786, GBP3, SLC10A6, TRIP13, HTR2A, KLHDC10, PTCRA, PTS, SLC6A15, DSC1, ZNF750, ROPN1L, TMEM114, TRMT6,
PHF21B, GJD2, KDM2A, MAML3, H3C8, PRR23A, GSX2, RHOA, SPESP1, KRT4, ZNF408, RPL7A, POLR3E, ARRDC2, ACSM4, GATB, OS9, GREB1L, FAM114A2, KCNJ12, NUP133, RINL, BMPR2, CAMK1, VAX1,
UNC5B, AIFM2, ESF1, CATSPERB, PDE4B, ENTREP1, TRAF4, KLHL38, TMEM163, FOSL2, ROMO1, NDUFAF1, LIPG, PIGW, TEX55, ZNF48, NPVF, TGM5, NRG2, HDHD3, RAB26, FAM170A, SNAI3, PMPCA, TMF1,
SLC35F6, TESK1, SZT2, SETBP1, ARHGAP44, EMILIN3, ZC3H6, SHANK2, CTSW, GABRG1, KCP, AGPAT3, DHRS9, STAC, AGPAT2, POU4F3, PARVB, MAST4, ADHFE1, CHAT, TRPM1, PSMB6, COL19A1, TAGLN3, COPS3,
RUNDC1, MKI67, ZNF628, B4GALNT2, ABTB2, MFSD6, IL20RA, THEM5, C3orf52, PEX5L, COP1, HSPA12B, RNF20, MYO18A, OCM, TMEM160, EEA1, UCK1, BIN3, CCNDBP1, AJUBA, AJAP1, PARD6G, GBE1, FASTKD2,
MTF1, OVCA2, ZNRD2, BTBD1, GFI1B, BDKRB2, HLF, CD5, LIPH, LGSN, MGAT5B, RIT1, MLXIPL, TBX6, BRAP, CNIH3, TRAM2, DNMT3B, ZBTB6, HOXA9, ATP1B4, CRH, KCNQ3, CRISPLD2, APOE,
EFR3B, DPYSL4, RBKS, SIN3A, ANO9, TRPV1, FXR1, IGFBP3, ASPDH, INSIG1, DRC10, BPNT2, FSHR, ZC3HAV1L, RGS17, ATP2C2, TMED5, TCF25, KMO, EARS2, OAZ1, PATL2, GPRIN2, COX6A1, CASS4,
LRRC15, AQR, AXIN1, EIF4ENIF1, SMG5, FBXO36, PTPRCAP, LMO2, CNDP1, EPB41L1, VPS11, ZNF524, SYCP3, KCNG1, MCM2, KLHDC2, BPIFA3, PRNP, HEATR6, DSG2, BCORL1, MGARP, ARMC7, UTRN, PLA2G4A,
KCNA6, KREMEN2, GBA1, MPZ, DECR1, PTK7, UTP14C, CHURC1, STAT5A, SDR16C5, NANOG, ZNF385B, NALF1, REM1, PLCXD2, LYRM4, TMC3, OBI1, RBM19, ZDHHC4, NAGA, AGO2, ZNF174, KLHL14, FJX1,
ALG9, RANBP1, TBC1D31, ODF2L, CCDC34, NUFIP1, FAM178B, MYH13, PALB2, C6orf15, DND1, RPUSD4, CDC16, SERPINI1, ENO1, TIMM22, LIN52, NR1D1, MR1, RPAP1, GARNL3, OGFOD3, PROM2, COL24A1, SPOPL,
MANBAL, GFAP, MOGAT1, TEX28, FAH, PLD5, EMILIN2, VEGFB, HEMK2, EEFSEC, PCDHA13, RIMS4, C1GALT1C1, IGF2R, ACTA2, CFP, PURG, COL22A1, AKAP6, SEC23IP, DNAAF9, TOP2A, MBNL3, BIN1, SUCNR1,
GEMIN4, CPN2, EVPL, CREG2, GALNT15, TULP4, C1orf210, AFM, DNAH11, RAB11FIP5, IL17RD, VEPH1, VPS35L, ARX, SNTG1, TP53I13, TMUB2, CAVIN2, ZNF664, C1D, ASF1B, NTF4, PDE1C, SPEN, EPS8L3,
LIN7A, XKR5, TOR4A, SINHCAF, RPL8, CD109, CBX2, APBB2, TFPI, TMEM169, VRTN, HNF4A, WNT8B, CNTNAP2, SPATA32, TRIM28, ABHD11, LIG1, DNMT3A, TTC34, REG3G, MBD4, BTK, MRNIP, AQP5,
SFMBT2, ATG16L1, CMSS1, TMEM204, SAXO1, CIMAP1A, PRKCH, LSM14B, PIH1D1, UBE2O, ESS2, DPT, GTF2A2, HSF4, FOXL1, GIMAP8, ELAC2, COPRS, DLX5, SGK2, POP5, ATP5F1A, KDM6A, SGSM2, TMT1B,
HACD1, PMEL, SPMAP2L, RUFY2, CD5L, BSND, FGB, SDF4, FBXL9P, B4GALT4, SLC1A2, ENGASE, PADI2, ZNF362, NR2C2, GPN3, TAAR2, FCAMR, ZNF366, IRAK1, TAF1D, TMEM150C, SAMHD1, HMX3, PXMP4,
CLDND2, TCFL5, OR52L1, ZNF2, RBBP5, LGI2, SMOC2, SPTA1, SGF29, PDCL, NCF1, RBM4B, PDE7A, MEA1, JUNB, PNMT, NUDT16, TAS2R38, TMEM60, PSKH1, PEAR1, PATZ1, PFN1, CIDEB, MKKS,
SLAMF9, RIPK2, TGIF2LX, EFTUD2, CHMP2A, FRMD5, ARF4, MYPN, C1QTNF9B, CCNE2, DNMBP, SOX6, CREB3L1, TLE6, PPP1CA, CD274, PREB, ZC3H11D, SERPINF1, HSD3B1, RABL3, C18orf32, TTF2, BIVM, PGLYRP1,
DPYSL5, GJA8, BLTP3A, GCNT2, APAF1, SLC25A27, FAM120A, PLA2G5, APLF, SGO2, RGS19, CPXM2, DNAAF2, RPS16, ETS1, CLEC1A, RPS20, ZFAND2B, TRIM26, ME1, DENND2C, LOC101929327, GAB1, TANGO6, CCDC146,
CYB5A, SLC18A1, KCNJ16, ATP10B, KRT35, MAGEB18, ZNF665, TPST2, PRORP, USP21, PLA1A, JKAMP, RCAN3, NOD2, IFT54, ACSL1, ALLC, SNAP29, PEX6, PGM1, DCST1, DCTD, UBQLN3, CDS2, TADA2A,
PDLIM5, CDKAL1, FHIT, CXCL3, RNF222, GNAZ, UGT2B28, ZNF235, BECN1, SLC6A6, MORN3, TADA2B, AIRE, DRAM2, HGS, PIK3C3, SLC26A5, CHST3, LRRC72, CYB561D1, NDRG2, TNNI3, BCL2L11, GPR75, STMN4,
APLNR, SPATA20, ADI1, HAO2, TSC22D1, IGF1, CDK6, IRF4, MALL, AIF1, NLRP12, GFER, YWHAB, CCDC66, ISG15, ZNF513, CD80, RRAGC, DDX20, PNMA5, NRCAM, TSHB, PSMD14, AGMO, CCT8,
AKT1S1, MED18, GUCY1B1, VEZF1, KANK1, MTOR, NLRC4, EPB41L5, CHM, CPNE8, DSE, CCER1, COL4A3, RPL14, ZNF251, CCDC15, RAD54B, KLF7, TTC27, ZFP41, NUDT21, EMD, TXNL4B, OCIAD2, ARID4B,
MON1A, OR10Q1, ALPG, LRWD1, CNTNAP4, TROAP, SLC17A2, DAP3, ZSWIM2, DAZAP2, ZC3H12C, MSH6, TUB, ZNF358, DHRS7, PTRH2, TXNL4A, SORT1, CTSS, RECQL4, NUF2, EIF4EBP3, PRR5, FRMD4B, SLC39A9,
RPS6, UTP6, TMEM37, SYT8, ZBTB21, INTS6L, TCTA, GATA2, MBP, SPAG9, FAM170B, ACSF3, NODAL, THAP1, B3GALT1, RAB6B, DKK4, MC3R, SPRR1A, CXCL16, GALNT1, ANKK1, ZNF341, RASSF2, TNK1,
UTP15, GIN1, GEMIN5, CPA5, SEMA4A, GRAMD2B, RCL1, RHBDF1, HGH1, PWP1, ZDHHC22, ERAS, MARCHF1, PANX3, FIGNL1, SPATA3, TEX12, C2orf42, MTCH1, CD302, ACTN2, TSR3, VANGL2, BCL9L, ANKRD61,
PARPBP, SHC3, TRIM14, SPMAP2, C11orf58, TENT5D, PLEKHM3, IQCK, NOC3L, DTX3, SMPD1, JUND, FSD1, BTG3, LRRC8E, SEC61G, RIN2, MTRF1L, ASB5, OR4M1, LRRIQ3, RFTN2, POU4F1, PEX11B, SLC35D2,
ADAMTS10, DBT, GPX7, TEDC2, LRRC34, PMP22, CAVIN1, IL21R, PNRC1, MAFK, RBBP8, SALL3, PTPN18, ATP10A, P2RY14, SHH, CDKN2B, SPARCL1, CDC73, PISD, RYR3, MEN1, ADAM19, ZNF518A, REG1A,
SCN7A, FNDC3B, SLA, MYB, SEC31A, TPPP3, ZBTB42, URGCP, TMBIM1, TPD52, YIPF1, CNGB3, PHAX, EFHD1, ZNF804A, BCL6B, KANSL2, LAG3, SPRYD7, CATSPER1, ATP6V1C1, GREB1, SEPHS1, ZBTB37, NMNAT2,
SEMA5B, ALPK1, REEP6, C9orf43, RAB39A, FHIP2A, TBXA2R, TBC1D12, SLCO2A1, IHO1, VCPIP1, NOC2L, SRGAP1, AURKB, ETV3, PPP2R1A, COG7, DUT, PTX4, LPO, BNIPL, PDPN, DDAH2, CASR, SHISAL1,
FGF19, GRIN3B, BACH2, RNF6, KMT2C, CCNB2, ANO2, TRAF7, SFRP1, DBNL, MYH7, HUS1, IRF7, RRAS, ZNF865, PHLDB2, SOX10, AHSG, SASS6, OR6A2, CCNA1, ADCY7, FAM168B, ANKRD33, UBE2Z,
LIPT2, RGS5, EPHA8, ITLN1, MRPL37, RBM44, MRGPRX1, DHDH, FIG4, USF1, ABCC5, MYRFL, UBE2D1, ZNF3, KXD1, SLCO3A1, C1orf52, COX16, CASKIN2, YJU2B, NECAB2, TBKBP1, PPP2CB, GDF15, TRMT11,
PNRC2, ARNT2, ITGAE, RAB20, NR3C1, OAZ2, GRIP1, AMT, DNAJB4, TNIP3, DENND4B, ZSCAN12, ESPL1, VCP, IQCJ, GLI2, MARCHF4, KLC4, SLC15A3, PID1, RIC8A, CAPN3, CPNE4, TRMT10B, RNFT1,
PRSS21, OR1M1, ABCA4, CCL17, LHX5, CYTH2, NDUFA2, DRC2, CNIH1, SCAMP4, XRN2, FAM171A2, NR3C2, RWDD2B, RPL6, SELENOK, OR4B1, MLXIP, BCL2L12, SNAP91, OR6S1, CD300LG, GPER1, FAM180A, GAS1,
LETM2, FMC1, TGM4, USP36, TMEM54, ABCC6, FOXI2, SMARCAL1, C21orf91, RPH3A, TTC36, PRDM9, HTRA2, GPR155, RBPJ, UBR4, EXOC5, HOXD3, CST7, RAN, RNF34, ERCC8, PTPMT1, ZNF503, ATP5F1C,
MAPK3, TMOD3, PDC, STRC, CFAP20, TNS2, SNX20, RASGRP3, ABHD10, DNAJA1, RBBP4, AKAP3, RIBC1, ADGRG4, HIRA, PDK3, ECSIT, GDAP2, SETD7, METTL4, ST8SIA4, TRAP1, CHCHD4, WDR31, DNAJC6,
SLC2A5, STK35, MAP3K11, PDCD2L, CSNK2A2, PAIP2, CLASP1, GLT1D1, HS1BP3, RNF115, SLCO6A1, VNN1, MPZL3, KRT31, NIPAL4, PSMA6, GPR45, GRAMD2A, DPM3, RBP2, WDR76, IL33R, ZNF565, HMGCS2, CRTC3,
C3, GPRC5B, SEMA3C, MAPK9, E2F1, FOXO4, LRRC3B, SECISBP2, CERS5, NCOA2, SLC33A2, BTF3L4, LRRC10B, BCAT2, ADAMTS16, C1orf174, TADA3, INSR, POU2AF2, SH3RF3, MUM1, SP4, BEND3, DCSTAMP, ACP6,
SAMD4A, TMC6, ZNF496, TRAK2, TAFA5, IL20RB, BORCS8, SLC13A4, COL6A2, LY9, ANKRD46, CADPS, RAB3GAP2, GPRASP1, SEC16B, NOP9, RTL4, PLIN4, LTF, YPEL5, ADGRG2, BEAN1, TTC9, SMARCA4, ZFP30,
CYP1A1, TAFAZZIN, KRT17, AMZ1, RETN, AGTR1, MDK, C1GALT1, MPDZ, TNS3, LVRN, GLMN, PPP1R3A, PTF1A, MATCAP2, SPCS2, ZNF567, SULT4A1, FAM124A, MINDY1, CTSV, STAMBPL1, SLC51A, CD207, PPCS,
CALB1, LIG3, POLR1C, REG1B, SLC9B2, GATAD1, S100PBP, DPH6, RCBTB2, PRUNE2, INAVA, TRIP11, RIOK1, ATP11A, TMEM97, GTF2B, TSTD2, EFCC1, DMC1, FBXO17, LRRC52, SLC35F4, CYP4F22, RAB33B, IKZF1,
SPAG7, S100A5, BPNT1, HEXA, KPNB1, PSMA5, STAG3, RASGEF1B, LILRB4, ZFP69, KCNE3, SEZ6L, ZNF76, GET1, BPIFB2, ARHGEF17, IL15RA, RAB34, MOK, HPCA, LIAT1, AGR3, RNF151, AKNAD1, ATP13A2,
HIP1R, MARCHF10, TLCD3A, TMEM95, BAZ2B, CCDC181, GSDMD, SFRP4, KATNBL1, CASP8AP2, ATP5PB, WBP2NL, CCDC83, LPXN, ZC3H8, SH3BGRL2, RARA, CDC5L, MED19, PSAPL1, INTS9, PRDM10, PCBP3, HAPLN2, RANBP6,
LRRC8A, DOK4, NOTCH3, PSMB1, TPP1, CINP, SLC25A25, SLC22A13, RIMOC1, ATRX, HYAL1, FGF12, SHQ1, OXA1L, RTCB, TBC1D23, SNX32, MPP4, UXT, RAB11FIP4, LEPROT, CCT4, MYBBP1A, LETMD1, CCDC43,
PHTF2, TTC8, PKD1L1, CBR3, FAM20C, TSC22D4, SFTPD, LAMP1, ADAMTS14, PSMD11, NSRP1, ADRA1D, SEPTIN14, RALGAPB, FAM234A, CER1, METTL26, APC, DMWD, BIRC5, SEC16A, NR2E3, ZNF827, CRACR2B, PXYLP1,
DPYD, EDEM3, SLF1, CTSK, TDRD3, NME2, MIP, THOC2, DNAI7, COPS9, CPA6, ZNF202, HOXD8, EXOC6, IFI35, PDZK1, AZIN2, PRPSAP2, TWNK, SUPT3H, CYP2C18, GAL, DNASE1L1, PITPNM3, KDM4B,
CSNK1G3, EIF3F, BSG, FDX1, SH3GLB2, CDC50B, CCNL1, FADS1, CSDE1, FMN1, INTS7, PFKL, VPS4A, ADAM29, GRAP, NUS1, IQSEC3, AKR1D1, NFKBIE, MMP23B, GALM, STK38L, HOGA1, FBXO2, PLG,
RTL8C, ZG16, MGST3, NHP2, CLCN1, TMEM171, PDE8A, TAF11, NOL7, GML, TBC1D9B, MTNAP1, OR13J1, FA2H, ADAMTS6, OR7A17, QPRT, GKN2, HELZ, OLFM2, CKAP2L, ANGPTL1, CABP4, KCNRG, CTDSPL,
TERB2, LIN9, GSK3B, XK, KANK3, APP, CRB2, PRKD2, YTHDF1, IFNGR1, HDX, CAV1, EVA1A, SDR39U1, FNDC11, TTBK1, ZFX, HERC6, RFT1, CLDN12, TGDS, ADCY3, GIMAP4, CMTM5, CCDC47,
FGD4, YWHAZ, PEX26, ZNF839, SPATA7, NCAPG, COLEC11, HUNK, LGR5, HAX1, FRS3, TIMP1, SEMA6C, PPP1R7, KRTAP13-2, BRCA2, MRTFA, DCUN1D1, TINAG, ZDHHC9, LXN, OXSR1, FZD6, NEURL3, DENND4A,
SEMA4F, RAB4A, APC2, SLC8B1, JMJD8, NHEJ1, IL12RB1, RPS6KA2, WNT7A, UROD, GCNT3, ZBP1, FAF2, PRPF18, C2orf81, RNF213, AKR1E2, CCDC127, NUP153, PNPLA6, RPS6KL1, ZBTB41, DSG3, ZNF292, AWAT1,
ZFTRAF1, KCTD15, SSH2, NUDT18, UQCRFS1, FARSA, FAM124B, FNBP1, ANLN, MMP3, CENPP, POGLUT2, AGTPBP1, TRPC5, METTL14, GSN, PIGP, ABCA2, ATF3, JAML, UBQLNL, TLR7, PSENEN, MAGEB1, GPANK1,
PPIH, SUSD5, TMEM266, CRTAC1, CLCN3, XIRP2, MPND, RYK, ITGA11, SETDB2, FGG, AGTRAP, TIE1, ATP6V0B, G3BP1, ZP2, ZNF516, ACTR2, DSTN, CPA1, SLC16A5, NKAIN3, PHKB, GOLGB1, TMEM52B,
AHCYL1, GTF3C4, GPR26, ANGEL2, UGT3A1, TMEFF1, NDRG1, ZP3, UBFD1, SLC35A5, ZFTA, TNNT2, FAM221A, IFT74, RLBP1, TCAF2, EDDM3B, TMPRSS11A, ATP9B, BBS2, NECTIN3, CDC42BPB, ERMARD, AKAP1, LIPM,
MORF4L2, PRKACB, STOML2, VPS13C, IP6K2, FBXW9, KLRG1, G0S2, TMC4, ZBTB10, TMCO4, SGCE, PPARG, SLAMF6, KHDRBS3, CLEC14A, TAF4, SPACA4, SNX11, ZNF521, SUGP2, SAA2-SAA4, PKN2, LSM6, PLAC8,
PLEKHM1, MRPS35, CPM, CRABP2, GUCA1B, EDEM1, THEMIS, DMAC2L, METTL6, CBY1, TMEM125, RAD54L, FDXACB1, NMU, FOSL1, G6PD, PHKG1, SFN, ARSJ, KNSTRN, COPB2, ZNF208, PURB, ADRA2A, GFRA3,
PKD2L2, PUDP, SEH1L, TBATA, PPP2R2C, HEY1, HDLBP, RBMX2, MREG, CPAP, ISYNA1, BCAS2, KIT, CTF1, CRYBG1, RAD51C, SSC4D, MYO1H, EPHX3, BTBD10, CRADD, SGSM3, P2RX4, MSMO1, STK3,
GALNT7, GJA5, RGL2, SCN3B, PRDM14, SELENOV, GALNT11, MAPRE3, TUBB2A, XPNPEP2, SLC35G2, UBASH3A, PCGF3, UBA2, SAMD11, SLCO5A1, EPPK1, MAP7D1, WNT1, RGSL1, HAND1, LGALS9B, SPNS3, NDNF, ABLIM2,
CCDC32, EPHB4, ASIC2, CYP26B1, LMX1B, LY75, DDX28, SURF1, GUK1, BRCC3, TUT1, TGFB3, OR1S1, SACK1H, PSMB5, NAGK, OBSCN, BMP5, MYF5, ZNF438, C10orf71, HMGB4, FECH, DTX2, CLCC1,
DDR1, DEPDC5, MRPL57, ERCC6L, INPP5F, CCAR1, ZNF354B, MCM6, LEFTY1, KRTCAP2, LYZL1, NFE2L2, PAPLN, OR5J2, ZNF627, SH3BP5L, CCDC93, BRAT1, DLGAP3, CDCA4, FILIP1L, PLIN2, PLET1, C16orf78, PLA2G1B,
CCDC61, USP50, PSPN, MTR, ZBTB4, PRG2, PTPN14, STARD6, SPOCK2, CREBZF, RUNX1T1, PPM1G, SF3B1, APCS, MDC1, CD79B, PTPRT, IL2RA, FAM209B, MBL2, GK5, DNAJC27, EIF2B2, PLA2G6, SNCB,
FASLG, ZPR1, KCNJ8, NUDCD2, CPXCR1, MYOZ1, SLC16A14, MBLAC2, POU2F3, IL6R, TRIB3, CENPF, TMEM205, RACK1, NRG3, EFHC2, CTLA4, SSNA1, CTRL, ATOSB, ZBTB40, LDOC1, TXN2, SRD5A3, ACACA,
CAND2, CMTM3, UGT1A6, COMMD3-BMI1, DENND10, ARPC2, CYP1B1, MED4, PLSCR5, RAB38, SERPINA1, RBPJL, RUNX1, RNF139, C3orf38, WDR81, KCTD5, UEVLD, CD177, PRP4K, RUFY4, MCPH1, TEK, SNAP23, CRYBB1,
MYL9, LOXL4, DUSP2, MTFP1, SLC12A7, IGSF3, EPPIN-WFDC6, ADAM21, SNCG, ARHGEF2, TAS2R1, FOXP4, PTPRR, RPH3AL, TRAPPC3L, WFDC5, HEPACAM, MTF2, TPR, OR10V1, KIF13B, ATP1B3, TNFRSF11B, WDR48, STK31,
KLHL25, IPO13, SLC5A8, UFL1, BMPR1B, PADI1, PDIK1L, MAP4K5, DLX2, SEMA3D, KLHL26, SBNO1, GMFB, TRIB2, ELOA, SMTNL2, ADORA3, SMG9, SNRK, ASB2, C11orf86, TRPC3, CLDN14, HIPK1, SLC9A1,
WFDC2, PRKAG3, IL21, ABCG1, TSSK2, SLC5A6, XXYLT1, RAB8A, POU2AF1, SLC25A37, TMEM250, SIGMAR1, TTC38, DUS1L, TRAF5, TMEM38A, S100A10, ACADM, DDX55, FAM217A, TUBGCP3, AGR2, CREB3L3, MOCOS, SCAMP1,
GBP5, DNAJB7, GJB1, TOP3B, H2AZ2, TOP3A, E2F4, ACER1, CFB, GEMIN6, SNED1, PARVG, FSTL1, MYC, DCAF12L2, PRODH2, MKRN1, NLRP5, WNT6
